Gene set: GOBP_PHOSPHOLIPASE_C_ACTIVATING_G_PROTEIN_COUPLED_RECEPTOR_SIGNALING_PATHWAY
Species: Homo sapiens
Database: MSigDB 2026.2.Hs, GO biological process
Description: phospholipase C-activating G protein-coupled receptor signaling pathway
Exact source: GO:0007200

Members (164):
PRKCB, ORAI1, GPR83, HCRT, PLEK, CHRM2, ITPR3, AVPR1B, GRP, P2RY12, F2RL3, NMUR2, EDNRA, GNAQ, F2, INPP5A, ITPR2, GPR33, LTB4R, C5AR2, DRD1, OXGR1, TGM2, TAC3, GRID1,
FFAR4, GPR55, DGKE, ESR1, P2RY2, GNG13, F2R, AGT, CX3CR1, CCKBR, C3AR1, HOMER1, DRD5, HTR2A, C5AR1, P2RY6, EDNRB, CALCA, CHGA, NMU, P2RY4, HCRTR1, GPR32P1, CHRM1, P2RY11,
RASGRP4, ADRA1A, DGKG, MRGPRX3, GNA14, ADRA2A, DGKZ, KISS1, CHRM3, GPR142, HRH1, GNA11, DGKQ, PRKD1, GPR68, GPR32, CCKAR, AZU1, GPR157, IL2, PTH1R, PLCB3, LHCGR, PLCH2, PLCB4,
DGKD, TRHR, DGKA, DGKH, MAS1, GRPR, GRM5, MRGPRX4, PLCE1, TACR2, HTR2B, NPS, CXCR2, PTGER1, GHSR, GPR4, CASR, TAAR1, LPAR1, PRKD2, S1PR1, PLCD1, MRGPRD, GPR139, DGKK,
CCR3, ITPR1, PKD2, PRKCG, TACR1, ADRA1D, MRGPRX2, DRD2, ADGRG2, CMKLR1, ABL2, HTR2C, ADORA2A, HTR1B, SELE, OPRL1, PARD3, P2RY1, NRXN1, FFAR2, ANO1, MC3R, PIK3CG, OPN4, FPR3,
FPR1, RGS2, DGKB, GALR2, OPRD1, GPR143, BICD1, TAC1, GAP43, AGTR1, PTAFR, WNT5A, PRKD3, NPSR1, KISS1R, PLPP1, NMUR1, VEGFA, MC1R, DGKI, ADGRG1, PLCB2, NMBR, OXTR, PLCB1,
FFAR1, FPR2, MCHR1, TACR3, GNA15, OPRK1, ACTN2, MCHR2, GRM1, PTGER3, DRD4, ADRA1B, MRGPRX1, OPRM1
